Organism: Xenopus tropicalis
Source: Gene Ontology annotations
Aspect: molecular function
Evidence codes: IBA biological aspect of ancestor

Genes annotated directly (2):
- slc23a2 (solute carrier family 23 (ascorbic acid transporter), member 2): enables, IBA
- zfyve9 (zinc finger FYVE-type containing 9): enables, IBA

GO term: L-ascorbate:sodium symporter activity
Enables the transfer of a solute or solutes from one side of a membrane to the other according to the reaction: L-ascorbate(out) + Na+(out) = L-ascorbate(in) + Na+(in).
Identifier: GO:0008520
Parent terms: is a organic acid:sodium symporter activity; is a carbohydrate:monoatomic cation symporter activity; is a monosaccharide transmembrane transporter activity; is a carboxylic acid transmembrane transporter activity
